Organism: Gallus gallus
Source: Gene Ontology annotations
Aspect: biological process
Evidence codes: IBA biological aspect of ancestor; IEA electronic annotation; ISS sequence or structural similarity

Genes annotated directly (2):
- ESRP2: involved in, IBA; IEA; ISS
- ZNF326 (zinc finger protein 326): involved in, ISS; IEA

Genes annotated directly: involved in, IBA; IEA (9):
CLK4, CLK1, RBM38, CLK3, A0A8V0YCN8, ESRP1, AKAP17A, SRRM4, MBNL3

Genes annotated directly: involved in, IBA (14):
PTBP1, PTBP2, AKAP17B, HNRNPH3, A0A8V0Z6I0, GRSF1, PTBP3, AHNAK2, RBM12, RBM20, LOC101749377, HNRNPLL, MBNL1, HNRNPH1

Genes annotated directly: involved in, IEA (8):
CCNL1, CCNL2, KHDRBS1, METTL4, MYOD1, RBFOX1, SRSF1, TRA2B

Further genes annotated to more specific terms (74):
A0A8V0XD43, ANGEL2, ARGLU1, C1QBP, CDC2L1, CELF1, CELF2, CELF3, CELF4, CELF5, CELF6, DDX17, DDX5, DYRK1A, EIF4A3, ERN1, ERN2, FAM120C, FMR1, HABP4, HNRNPK, HNRNPU, JMJD6, LARP7, LOC100859276,
LOC121107541, LOC420965, METTL16, NSRP1, NUP98, PCBP4, PIK3R1, PRDX6, PUF60, QKI, RBFOX2, RBFOX3, RBM10, RBM11, RBM14, RBM15, RBM15B, RBM22, RBM23, RBM24, RBM25, RBM47, RBM7, RBPMS2, REST,
RNPS1, RPS13, RPS26, RPS6KB1, SAP30BP, SETX, SMU1, SNW1, SON, SRRM1, SRSF10, SRSF2, SRSF3, SRSF5, SRSF5A, SRSF6, SRSF7, SRSF7L, THRAP3, THUMPD2, TIA1, WTAP, YTHDC1, ZPR1

GO term: regulation of RNA splicing
Any process that modulates the frequency, rate or extent of RNA splicing, the process of removing sections of the primary RNA transcript to remove sequences not present in the mature form of the RNA and joining the remaining sections to form the mature form of the RNA.
Identifier: GO:0043484
Parent terms: is a regulation of gene expression; is a regulation of primary metabolic process
Regulates: regulates RNA splicing
Child terms with annotated genes: negative regulation of RNA splicing (13); positive regulation of RNA splicing (19); regulation of mRNA splicing, via spliceosome (72)
